A2-type glycerophospholipase activity
Dictyostelium discoideum, Gene Ontology annotations

A glycerophospholipase activity that cleaves the fatty acid attached to the sn-2 position of the glycerol group of a glycerophospholipid. Substrates include phosphatidylcholine, phosphatidylethanolamine, choline plasmalogen and phosphatides.

Identifier: GO:0004623
Synonyms: phospholipase A2 activity
Parent terms: is a glycerophospholipase activity; is a carboxylic ester hydrolase activity
Aspect: molecular function
Evidence codes: IBA biological aspect of ancestor; IDA direct assay

Genes annotated directly (1):
- plaA (calcium-independent PLA2): enables, IDA PMID:17419997; IBA

Genes annotated directly: enables, IBA (8):
DDB_G0268346, DDB_G0283551, DDB_G0283553, DDB_G0283595, DDB_G0290225, DDB_G0292110, DDB_G0292340, DDB_G0292858
